MGAT4C
Homo sapiens, miEAA, miRTarBase mature

microRNAs (29):
hsa-let-7a-3p, hsa-let-7b-3p, hsa-let-7f-1-3p, hsa-miR-1277-5p, hsa-miR-1287-3p, hsa-miR-1305, hsa-miR-190a-3p, hsa-miR-300, hsa-miR-335-3p, hsa-miR-3614-3p, hsa-miR-377-3p, hsa-miR-381-3p, hsa-miR-3924, hsa-miR-410-3p, hsa-miR-4666a-3p, hsa-miR-4666a-5p, hsa-miR-4719, hsa-miR-4731-3p, hsa-miR-4789-3p, hsa-miR-4789-5p, hsa-miR-4797-5p, hsa-miR-4801, hsa-miR-496, hsa-miR-5011-5p, hsa-miR-5584-5p,
hsa-miR-607, hsa-miR-656-3p, hsa-miR-8485, hsa-miR-98-3p
